# insecticide catabolic process

Organism: Drosophila melanogaster
Source: Gene Ontology annotations
Aspect: biological process
Evidence codes: IBA biological aspect of ancestor; IDA direct assay

The chemical reactions and pathways resulting in the breakdown of insecticides, chemicals used to kill insects.

Genes annotated directly (1):
- Cyp6g1 (Cytochrome P450 6g1): involved in, IDA PMID:17912692; IDA PMID:20232338; IBA

Genes annotated directly: involved in, IBA (5):
Cyp6g2, Cyp6t1, Cyp6t3, Cyp6v1, Cyp6w1

Identifier: GO:0046701
Synonyms: insecticide breakdown; insecticide catabolism; insecticide degradation
Parent terms: is a toxin catabolic process; is a insecticide metabolic process; is a xenobiotic catabolic process
